dolichyl-phosphate beta-glucosyltransferase activity
Sus scrofa, Gene Ontology annotations

Catalysis of the reaction: UDP-glucose + dolichyl phosphate = UDP + dolichyl beta-D-glucosyl phosphate.

Identifier: GO:0004581
Parent terms: is a UDP-glucosyltransferase activity
Aspect: molecular function
Evidence codes: IBA biological aspect of ancestor; IEA electronic annotation

Genes annotated directly (1):
- ALG5 (ALG5 dolichyl-phosphate beta-glucosyltransferase): enables, IEA; IBA
